Organism: Homo sapiens
Source: Harmonizome dataset PFOCR Pathway Figure Associations 2023
Set type: pathway

Genes (37):
- ADH6 (alcohol dehydrogenase 6 (class V))
- NDUFAF1 (NADH:ubiquinone oxidoreductase complex assembly factor 1)
- COXFA4 (cytochrome c oxidase associated subunit FA4)
- ACSL6 (acyl-CoA synthetase long chain family member 6)
- CS (citrate synthase)
- DDC (dopa decarboxylase)
- COX7A2 (cytochrome c oxidase subunit 7A2)
- ELK1 (ETS transcription factor ELK1)
- SUCLA2 (succinate-CoA ligase ADP-forming subunit beta)
- SDHC (succinate dehydrogenase complex subunit C)
- ATPAF2 (ATP synthase mitochondrial F1 complex assembly factor 2)
- NDUFA1 (NADH:ubiquinone oxidoreductase subunit A1)
- ACAA2 (acetyl-CoA acyltransferase 2)
- GPX1 (glutathione peroxidase 1)
- ATP6V1E1 (ATPase H+ transporting V1 subunit E1)
- OGDH (oxoglutarate dehydrogenase)
- CPT1A (carnitine palmitoyltransferase 1A)
- NDUFB10 (NADH:ubiquinone oxidoreductase subunit B10)
- NDUFS2 (NADH:ubiquinone oxidoreductase core subunit S2)
- ACSL3 (acyl-CoA synthetase long chain family member 3)
- ABAT (4-aminobutyrate aminotransferase)
- PPARD (peroxisome proliferator activated receptor delta)
- UQCRFS1 (ubiquinol-cytochrome c reductase, Rieske iron-sulfur polypeptide 1)
- PPA2 (inorganic pyrophosphatase 2)
- MKNK1 (MAPK interacting serine/threonine kinase 1)
- GRB2 (growth factor receptor bound protein 2)
- COX15 (cytochrome c oxidase assembly factor COX15)
- RXRA (retinoid X receptor alpha)
- GAD1 (glutamate decarboxylase 1)
- GAPDH (glyceraldehyde-3-phosphate dehydrogenase)
- COX6C (cytochrome c oxidase subunit 6C)
- AGXT (alanine--glyoxylate aminotransferase)
- MIPEP (mitochondrial intermediate peptidase)
- NDUFA10 (NADH:ubiquinone oxidoreductase subunit A10)
- SDHB (succinate dehydrogenase complex iron sulfur subunit B)
- GSTZ1 (glutathione S-transferase zeta 1)
- SLC25A18 (solute carrier family 25 member 18)

Gene list: PMC3076503__F4
Bioenergenesis neurotransmitter pathways with differentially expressed genes between frontal cortex and hippocampus (Pathway Figure Optical Character Recognition, )
Study: PMC3076503
Link: https://pfocr.wikipathways.org/figures/PMC3076503__F4.html
